# Epithelial cell, Colon

Organism: Mus musculus
Source: CellMarker 2.0
Tissue: Colon
Condition: normal

Marker genes (2):
- Tacstd2 (tumor-associated calcium signal transducer 2): experiment (PMID 31708126)
- Msln (mesothelin): experiment (PMID 31708126)

Cell Ontology: CL:0000066
Papers: Long-Term Culture Captures Injury-Repair Cycles of Colonic Stem Cells. Cell 2019 (PMID 31708126)
